# Lichen planus

Organism: Homo sapiens
Source: miEAA, MNDR precursor

microRNAs (530):
hsa-let-7a-1, hsa-let-7a-2, hsa-let-7a-3, hsa-let-7b, hsa-let-7c, hsa-let-7d, hsa-let-7e, hsa-let-7f-1, hsa-let-7f-2, hsa-let-7g, hsa-let-7i, hsa-mir-1-1, hsa-mir-1-2, hsa-mir-100, hsa-mir-101-1, hsa-mir-101-2, hsa-mir-103a-1, hsa-mir-103a-2, hsa-mir-103b-1, hsa-mir-103b-2, hsa-mir-105-1, hsa-mir-105-2, hsa-mir-106a, hsa-mir-106b, hsa-mir-107,
hsa-mir-10a, hsa-mir-10b, hsa-mir-1179, hsa-mir-1181, hsa-mir-1183, hsa-mir-1202, hsa-mir-1207, hsa-mir-122, hsa-mir-1224, hsa-mir-1227, hsa-mir-1228, hsa-mir-1229, hsa-mir-1231, hsa-mir-1233-1, hsa-mir-1233-2, hsa-mir-1234, hsa-mir-124-1, hsa-mir-124-2, hsa-mir-124-3, hsa-mir-1245a, hsa-mir-1245b, hsa-mir-1246, hsa-mir-1249, hsa-mir-1256, hsa-mir-1258,
hsa-mir-125a, hsa-mir-125b-1, hsa-mir-125b-2, hsa-mir-126, hsa-mir-1260a, hsa-mir-1266, hsa-mir-127, hsa-mir-1271, hsa-mir-1273c, hsa-mir-1275, hsa-mir-128-1, hsa-mir-128-2, hsa-mir-1285-1, hsa-mir-1285-2, hsa-mir-1286, hsa-mir-129-1, hsa-mir-129-2, hsa-mir-1290, hsa-mir-1293, hsa-mir-1296, hsa-mir-1297, hsa-mir-1299, hsa-mir-1301, hsa-mir-1302-1, hsa-mir-1302-2,
hsa-mir-1302-3, hsa-mir-1302-4, hsa-mir-1302-5, hsa-mir-1302-6, hsa-mir-1302-7, hsa-mir-1302-8, hsa-mir-1303, hsa-mir-1305, hsa-mir-130a, hsa-mir-130b, hsa-mir-132, hsa-mir-1322, hsa-mir-1323, hsa-mir-133a-1, hsa-mir-133a-2, hsa-mir-133b, hsa-mir-134, hsa-mir-135a-1, hsa-mir-135a-2, hsa-mir-135b, hsa-mir-136, hsa-mir-137, hsa-mir-138-1, hsa-mir-138-2, hsa-mir-139,
hsa-mir-140, hsa-mir-141, hsa-mir-142, hsa-mir-143, hsa-mir-144, hsa-mir-145, hsa-mir-1469, hsa-mir-146a, hsa-mir-146b, hsa-mir-1471, hsa-mir-147a, hsa-mir-147b, hsa-mir-148a, hsa-mir-148b, hsa-mir-149, hsa-mir-150, hsa-mir-151a, hsa-mir-151b, hsa-mir-152, hsa-mir-153-1, hsa-mir-153-2, hsa-mir-154, hsa-mir-155, hsa-mir-15a, hsa-mir-15b,
hsa-mir-16-1, hsa-mir-16-2, hsa-mir-17, hsa-mir-181a-1, hsa-mir-181a-2, hsa-mir-181b-1, hsa-mir-181b-2, hsa-mir-181c, hsa-mir-181d, hsa-mir-182, hsa-mir-1827, hsa-mir-183, hsa-mir-184, hsa-mir-185, hsa-mir-186, hsa-mir-187, hsa-mir-188, hsa-mir-18a, hsa-mir-18b, hsa-mir-1909, hsa-mir-190a, hsa-mir-190b, hsa-mir-191, hsa-mir-1915, hsa-mir-192,
hsa-mir-193a, hsa-mir-193b, hsa-mir-194-1, hsa-mir-194-2, hsa-mir-195, hsa-mir-196a-1, hsa-mir-196a-2, hsa-mir-196b, hsa-mir-197, hsa-mir-198, hsa-mir-199a-1, hsa-mir-199a-2, hsa-mir-199b, hsa-mir-19a, hsa-mir-19b-1, hsa-mir-19b-2, hsa-mir-200a, hsa-mir-200b, hsa-mir-200c, hsa-mir-202, hsa-mir-203a, hsa-mir-204, hsa-mir-205, hsa-mir-206, hsa-mir-208a,
hsa-mir-208b, hsa-mir-20a, hsa-mir-20b, hsa-mir-21, hsa-mir-210, hsa-mir-211, hsa-mir-2110, hsa-mir-212, hsa-mir-214, hsa-mir-215, hsa-mir-216a, hsa-mir-216b, hsa-mir-217, hsa-mir-218-1, hsa-mir-218-2, hsa-mir-22, hsa-mir-221, hsa-mir-222, hsa-mir-223, hsa-mir-224, hsa-mir-2355, hsa-mir-23a, hsa-mir-23b, hsa-mir-24-1, hsa-mir-24-2,
hsa-mir-25, hsa-mir-26a-1, hsa-mir-26a-2, hsa-mir-26b, hsa-mir-27a, hsa-mir-27b, hsa-mir-28, hsa-mir-2861, hsa-mir-296, hsa-mir-297, hsa-mir-298, hsa-mir-299, hsa-mir-29a, hsa-mir-29b-1, hsa-mir-29b-2, hsa-mir-29c, hsa-mir-300, hsa-mir-301a, hsa-mir-301b, hsa-mir-302a, hsa-mir-302b, hsa-mir-302c, hsa-mir-302d, hsa-mir-302e, hsa-mir-302f,
hsa-mir-30a, hsa-mir-30b, hsa-mir-30c-1, hsa-mir-30c-2, hsa-mir-30d, hsa-mir-30e, hsa-mir-31, hsa-mir-3130-1, hsa-mir-3130-2, hsa-mir-3148, hsa-mir-3151, hsa-mir-3163, hsa-mir-3179-1, hsa-mir-3179-2, hsa-mir-3179-3, hsa-mir-3186, hsa-mir-3196, hsa-mir-32, hsa-mir-320a, hsa-mir-320b-1, hsa-mir-320b-2, hsa-mir-320c-1, hsa-mir-320c-2, hsa-mir-320d-1, hsa-mir-320d-2,
hsa-mir-320e, hsa-mir-323a, hsa-mir-323b, hsa-mir-324, hsa-mir-325, hsa-mir-326, hsa-mir-328, hsa-mir-329-1, hsa-mir-329-2, hsa-mir-330, hsa-mir-331, hsa-mir-335, hsa-mir-337, hsa-mir-338, hsa-mir-339, hsa-mir-33a, hsa-mir-33b, hsa-mir-340, hsa-mir-342, hsa-mir-345, hsa-mir-346, hsa-mir-34a, hsa-mir-34b, hsa-mir-34c, hsa-mir-361,
hsa-mir-362, hsa-mir-363, hsa-mir-365a, hsa-mir-365b, hsa-mir-367, hsa-mir-369, hsa-mir-370, hsa-mir-371a, hsa-mir-372, hsa-mir-373, hsa-mir-374a, hsa-mir-374b, hsa-mir-375, hsa-mir-376a-1, hsa-mir-376a-2, hsa-mir-376b, hsa-mir-376c, hsa-mir-377, hsa-mir-378a, hsa-mir-378b, hsa-mir-378c, hsa-mir-378d-1, hsa-mir-378d-2, hsa-mir-378e, hsa-mir-378f,
hsa-mir-378g, hsa-mir-378h, hsa-mir-378i, hsa-mir-379, hsa-mir-381, hsa-mir-382, hsa-mir-383, hsa-mir-384, hsa-mir-3940, hsa-mir-409, hsa-mir-410, hsa-mir-411, hsa-mir-421, hsa-mir-422a, hsa-mir-423, hsa-mir-424, hsa-mir-425, hsa-mir-4257, hsa-mir-429, hsa-mir-4306, hsa-mir-431, hsa-mir-432, hsa-mir-433, hsa-mir-448, hsa-mir-449a,
hsa-mir-449b, hsa-mir-449c, hsa-mir-450a-1, hsa-mir-450a-2, hsa-mir-450b, hsa-mir-451a, hsa-mir-451b, hsa-mir-452, hsa-mir-454, hsa-mir-455, hsa-mir-483, hsa-mir-484, hsa-mir-485, hsa-mir-487a, hsa-mir-487b, hsa-mir-488, hsa-mir-489, hsa-mir-490, hsa-mir-491, hsa-mir-492, hsa-mir-493, hsa-mir-494, hsa-mir-495, hsa-mir-497, hsa-mir-498,
hsa-mir-499a, hsa-mir-499b, hsa-mir-500a, hsa-mir-500b, hsa-mir-501, hsa-mir-502, hsa-mir-503, hsa-mir-504, hsa-mir-505, hsa-mir-506, hsa-mir-507, hsa-mir-508, hsa-mir-509-1, hsa-mir-509-2, hsa-mir-509-3, hsa-mir-510, hsa-mir-512-1, hsa-mir-512-2, hsa-mir-513a-1, hsa-mir-513a-2, hsa-mir-513b, hsa-mir-513c, hsa-mir-514a-1, hsa-mir-514a-2, hsa-mir-514a-3,
hsa-mir-515-1, hsa-mir-515-2, hsa-mir-516a-1, hsa-mir-516a-2, hsa-mir-516b-1, hsa-mir-516b-2, hsa-mir-517a, hsa-mir-517c, hsa-mir-518a-1, hsa-mir-518a-2, hsa-mir-518b, hsa-mir-518c, hsa-mir-518e, hsa-mir-518f, hsa-mir-519a-1, hsa-mir-519a-2, hsa-mir-519b, hsa-mir-519c, hsa-mir-519d, hsa-mir-519e, hsa-mir-520a, hsa-mir-520b, hsa-mir-520c, hsa-mir-520d, hsa-mir-520e,
hsa-mir-520f, hsa-mir-520g, hsa-mir-520h, hsa-mir-521-1, hsa-mir-521-2, hsa-mir-522, hsa-mir-523, hsa-mir-524, hsa-mir-525, hsa-mir-526a-1, hsa-mir-526a-2, hsa-mir-526b, hsa-mir-527, hsa-mir-532, hsa-mir-539, hsa-mir-542, hsa-mir-544a, hsa-mir-544b, hsa-mir-548a-1, hsa-mir-548a-2, hsa-mir-548a-3, hsa-mir-548b, hsa-mir-548c, hsa-mir-548d-1, hsa-mir-548d-2,
hsa-mir-550a-1, hsa-mir-550a-2, hsa-mir-550a-3, hsa-mir-550b-1, hsa-mir-550b-2, hsa-mir-551a, hsa-mir-552, hsa-mir-557, hsa-mir-561, hsa-mir-564, hsa-mir-567, hsa-mir-569, hsa-mir-570, hsa-mir-571, hsa-mir-572, hsa-mir-574, hsa-mir-575, hsa-mir-577, hsa-mir-583, hsa-mir-584, hsa-mir-590, hsa-mir-591, hsa-mir-592, hsa-mir-593, hsa-mir-595,
hsa-mir-596, hsa-mir-598, hsa-mir-599, hsa-mir-601, hsa-mir-602, hsa-mir-603, hsa-mir-605, hsa-mir-608, hsa-mir-610, hsa-mir-612, hsa-mir-614, hsa-mir-615, hsa-mir-616, hsa-mir-617, hsa-mir-621, hsa-mir-622, hsa-mir-624, hsa-mir-625, hsa-mir-628, hsa-mir-629, hsa-mir-630, hsa-mir-632, hsa-mir-633, hsa-mir-636, hsa-mir-637,
hsa-mir-638, hsa-mir-640, hsa-mir-642a, hsa-mir-642b, hsa-mir-646, hsa-mir-647, hsa-mir-648, hsa-mir-650, hsa-mir-652, hsa-mir-655, hsa-mir-657, hsa-mir-658, hsa-mir-659, hsa-mir-660, hsa-mir-661, hsa-mir-663a, hsa-mir-663b, hsa-mir-668, hsa-mir-671, hsa-mir-675, hsa-mir-7-1, hsa-mir-7-2, hsa-mir-7-3, hsa-mir-708, hsa-mir-711,
hsa-mir-718, hsa-mir-744, hsa-mir-758, hsa-mir-760, hsa-mir-765, hsa-mir-766, hsa-mir-767, hsa-mir-873, hsa-mir-874, hsa-mir-885, hsa-mir-9-1, hsa-mir-9-2, hsa-mir-9-3, hsa-mir-922, hsa-mir-92a-1, hsa-mir-92a-2, hsa-mir-92b, hsa-mir-93, hsa-mir-933, hsa-mir-938, hsa-mir-941-1, hsa-mir-941-3, hsa-mir-941-4, hsa-mir-942, hsa-mir-944,
hsa-mir-95, hsa-mir-96, hsa-mir-98, hsa-mir-99a, hsa-mir-99b
